bis(5'-nucleosyl)-tetraphosphatase (symmetrical) activity
Pseudomonas aeruginosa PAO1, Gene Ontology annotations

Catalysis of the reaction: P(1),P(4)-bis(5'-adenosyl) tetraphosphate + H2O = 2 ADP + 2 H+.

Identifier: GO:0008803
Parent terms: is a bis(5'-nucleosyl)-tetraphosphatase activity
Aspect: molecular function
Evidence codes: IBA biological aspect of ancestor; IEA electronic annotation

Genes annotated directly (1):
- apaH (bis(5'-nucleosyl)-tetraphosphatase): enables, IEA; IBA
